# PMC6547541-13059 2019 1713 MOESM2 ESM.xlsx-Betw DN-Unnamed 91

Organism: Homo sapiens
Source: Enrichr library Rummagene signatures
Set type: gene sets mined from supplementary tables of open-access papers
Resource: https://rummagene.com/

Labelled down (9):
- NR5A2 (nuclear receptor subfamily 5 group A member 2)
- OLFM1 (olfactomedin 1)
- PINK1 (PTEN induced kinase 1)
- PRKRA (protein activator of interferon induced protein kinase EIF2AK2)
- RELA (RELA proto-oncogene, NF-kB subunit)
- SMO (smoothened, frizzled class receptor)
- TGIF1 (TGFB induced factor homeobox 1)
- TRIM25 (tripartite motif containing 25)
- YTHDF2 (YTH N6-methyladenosine RNA binding protein F2)

Study: PMC6547541
